dihydroorotate dehydrogenase activity
Dictyostelium discoideum, Gene Ontology annotations

Catalysis of the reaction: (S)-dihydroorotate + A = AH(2) + orotate.

Identifier: GO:0004152
Parent terms: is a oxidoreductase activity, acting on the CH-CH group of donors
Aspect: molecular function
Evidence codes: IBA biological aspect of ancestor; IEA electronic annotation; IGI genetic interaction

Genes annotated directly (1):
- pyr4 (dihydroorotate dehydrogenase): enables, IGI with UniProtKB:P28272 PMID:2996629; IBA; IEA
